Set: GOBP_REGULATION_OF_CELL_ADHESION_MOLECULE_PRODUCTION
Species: Mus musculus
Database: MSigDB 2026.2.Mm, GO biological process
Description: regulation of cell adhesion molecule production
Exact source: GO:0060353

Members (9):
Apoa1 Aqp4 Crebbp Fut7 Glrx Ifnb1 Myocd Notch1 Notch4
